Organism: Homo sapiens
Source: DSigDB
Evidence: kinase inhibitor profiling, Roche panel

Targets (80):
- AKT1 (AKT serine/threonine kinase 1): Ki 2.51189 nM
- AKT2 (AKT serine/threonine kinase 2): Ki 10.0 nM
- AKT3 (AKT serine/threonine kinase 3): Ki 6.30957 nM
- ALK (ALK receptor tyrosine kinase): Ki 5.01187 nM
- AURKA (aurora kinase A): Ki 2.51189 nM
- AURKB (aurora kinase B): Ki 1.99526 nM
- BLK (BLK proto-oncogene, Src family tyrosine kinase): Ki 1.58489 nM
- CAMK1 (calcium/calmodulin dependent protein kinase I): Ki 12.5893 nM
- CAMK1D (calcium/calmodulin dependent protein kinase ID): Ki 3.98107 nM
- CAMK2A (calcium/calmodulin dependent protein kinase II alpha): Ki 3.16228 nM
- CAMKK2 (calcium/calmodulin dependent protein kinase kinase 2): Ki 0.199526 nM
- CDC42BPA (CDC42 binding protein kinase alpha): Ki 3.98107 nM
- CDK1 (cyclin dependent kinase 1): Ki 3.98107 nM
- CDK5 (cyclin dependent kinase 5): Ki 3.98107 nM
- CDK9 (cyclin dependent kinase 9): Ki 12.5893 nM
- CHEK1 (checkpoint kinase 1): Ki 2.51189 nM
- CHEK2 (checkpoint kinase 2): Ki 10.0 nM
- CLK4 (CDC like kinase 4): Ki 1.99526 nM
- CSF1R (colony stimulating factor 1 receptor): Ki 7.94328 nM
- DAPK3 (death associated protein kinase 3): Ki 1.99526 nM
- DYRK1A (dual specificity tyrosine phosphorylation regulated kinase 1A): Ki 2.51189 nM
- DYRK1B (dual specificity tyrosine phosphorylation regulated kinase 1B): Ki 5.01187 nM
- FER (FER tyrosine kinase): Ki 3.16228 nM
- FLT1 (fms related receptor tyrosine kinase 1): Ki 5.01187 nM
- FLT3 (fms related receptor tyrosine kinase 3): Ki 12.5893 nM
- FLT4 (fms related receptor tyrosine kinase 4): Ki 6.30957 nM
- HCK (HCK proto-oncogene, Src family tyrosine kinase): Ki 5.01187 nM
- IKBKE (inhibitor of nuclear factor kappa B kinase subunit epsilon): Ki 5.01187 nM
- INSR (insulin receptor): Ki 12.5893 nM
- IRAK4 (interleukin 1 receptor associated kinase 4): Ki 10.0 nM
- ITK (IL2 inducible T cell kinase): Ki 7.94328 nM
- JAK2 (Janus kinase 2): Ki 0.794328 nM
- JAK3 (Janus kinase 3): Ki 1.99526 nM
- KDR (kinase insert domain receptor): Ki 6.30957 nM
- LRRK2 (leucine rich repeat kinase 2): Ki 0.398107 nM
- LTK (leukocyte receptor tyrosine kinase): Ki 3.16228 nM
- LYN (LYN proto-oncogene, Src family tyrosine kinase): Ki 6.30957 nM
- MAP2K1 (mitogen-activated protein kinase kinase 1): Ki 6.30957 nM
- MAP3K10 (mitogen-activated protein kinase kinase kinase 10): Ki 3.16228 nM
- MAP4K2 (mitogen-activated protein kinase kinase kinase kinase 2): Ki 5.01187 nM
- MAP4K4 (mitogen-activated protein kinase kinase kinase kinase 4): Ki 1.58489 nM
- MAP4K5 (mitogen-activated protein kinase kinase kinase kinase 5): Ki 0.630957 nM
- MARK2 (microtubule affinity regulating kinase 2): Ki 7.94328 nM
- MARK3 (microtubule affinity regulating kinase 3): Ki 0.398107 nM
- MARK4 (microtubule affinity regulating kinase 4): Ki 0.794328 nM
- MELK (maternal embryonic leucine zipper kinase): Ki 0.316228 nM
- MST1R (macrophage stimulating 1 receptor): Ki 0.251189 nM
- NTRK1 (neurotrophic receptor tyrosine kinase 1): Ki 6.30957 nM
- NTRK2 (neurotrophic receptor tyrosine kinase 2): Ki 0.794328 nM
- NTRK3 (neurotrophic receptor tyrosine kinase 3): Ki 1.99526 nM
- PAK1 (p21 (RAC1) activated kinase 1): Ki 5.01187 nM
- PAK4 (p21 (RAC1) activated kinase 4): Ki 7.94328 nM
- PDGFRA (platelet derived growth factor receptor alpha): Ki 7.94328 nM
- PDGFRB (platelet derived growth factor receptor beta): Ki 0.794328 nM
- PDPK1 (3-phosphoinositide dependent protein kinase 1): Ki 1.25893 nM
- PIM2 (Pim-2 proto-oncogene, serine/threonine kinase): Ki 3.16228 nM
- PKN2 (protein kinase N2): Ki 0.794328 nM
- PLK4 (polo like kinase 4): Ki 7.94328 nM
- PRKAA1 (protein kinase AMP-activated catalytic subunit alpha 1): Ki 0.316228 nM
- PRKACA (protein kinase cAMP-activated catalytic subunit alpha): Ki 0.794328 nM
- PRKCD (protein kinase C delta): Ki 3.16228 nM
- PRKCG (protein kinase C gamma): Ki 3.16228 nM
- PRKCQ (protein kinase C theta): Ki 1.99526 nM
- PRKD2 (protein kinase D2): Ki 2.51189 nM
- PRKX (protein kinase cAMP-dependent X-linked catalytic subunit): Ki 0.316228 nM
- RET (ret proto-oncogene): Ki 2.51189 nM
- ROCK1 (Rho associated coiled-coil containing protein kinase 1): Ki 0.794328 nM
- ROCK2 (Rho associated coiled-coil containing protein kinase 2): Ki 0.501187 nM
- ROS1 (ROS proto-oncogene 1, receptor tyrosine kinase): Ki 0.501187 nM
- RPS6KA3 (ribosomal protein S6 kinase A3): Ki 1.58489 nM
- RPS6KB1 (ribosomal protein S6 kinase B1): Ki 5.01187 nM
- SGK1 (serum/glucocorticoid regulated kinase 1): Ki 7.94328 nM
- SIK2 (salt inducible kinase 2): Ki 0.630957 nM
- STK17A (serine/threonine kinase 17a): Ki 2.51189 nM
- STK3 (serine/threonine kinase 3): Ki 0.398107 nM
- SYK (spleen associated tyrosine kinase): Ki 3.16228 nM
- TAOK1 (TAO kinase 1): Ki 10.0 nM
- TBK1 (TANK binding kinase 1): Ki 1.25893 nM
- TNK2 (tyrosine kinase non receptor 2): Ki 1.58489 nM
- TYRO3 (TYRO3 protein tyrosine kinase): Ki 10.0 nM

Compound: Kinome_3629
